Phenotype: small cranium
Species: Mus musculus
Database: Mouse Genome Informatics, Mammalian Phenotype annotations of single-gene genotypes
Description: reduced size of the cranium
Identifier: MP:0005352
Synonyms: decreased cranium size; reduced cranium size
Parent terms: is a abnormal cranium size

Genes whose perturbation gives this phenotype (37):
- Chuk (conserved helix-loop-helix ubiquitous kinase): Chuk<tm1Mka>/Chuk<tm1Mka> PMID:10195896; Chuk<tm1Aki>/Chuk<tm1Aki> PMID:10195895
- Tbx1 (T-box 1): Tbx1<tm1.1Dsr>/Tbx1<tm1.1Dsr> PMID:25209980
- Postn (periostin, osteoblast specific factor): Postn<tm1Sjc>/Postn<tm1Sjc> PMID:16314533
- Lztr1 (leucine-zipper-like transcriptional regulator, 1): Lztr1<em2Tumg>/Lztr1<+> PMID:39352760
- Mnt (max binding protein): Mnt<tm1.1Awb>/Mnt<tm1.1Awb> PMID:15028671
- Lmna (lamin A): Lmna<Dhe>/Lmna<+> PMID:20376364; Lmna<tm1.1Otin>/Lmna<tm1.1Otin> PMID:22030750
- Bmp5 (bone morphogenetic protein 5): Bmp5<se>/Bmp5<se> PMID:24539717
- Otx2 (orthodenticle homeobox 2): Otx2<tm1Sia>/Otx2<+> PMID:7590242
- Tnfsf11 (tumor necrosis factor (ligand) superfamily, member 11): Tnfsf11<gum>/Tnfsf11<gum> PMID:26234751
- Ddr2 (discoidin domain receptor family, member 2): Ddr2<tm1Kln>/Ddr2<tm1Kln> PMID:11375938
- Cpap (centrosome assembly and centriole elongation protein): Cpap<tm1a(EUCOMM)Wtsi>/Cpap<tm1a(EUCOMM)Wtsi> PMID:23166506
- Lrp6 (low density lipoprotein receptor-related protein 6): Lrp6<Cd>/Lrp6<Cd>
- Tent5a (terminal nucleotidyltransferase 5A): Tent5a<m1Mhda>/Tent5a<m1Mhda> PMID:26803617
- Ogt (O-linked N-acetylglucosamine (GlcNAc) transferase (UDP-N-acetylglucosamine:polypeptide-N-acetylglucosaminyl transferase)): Ogt<em1Dvaa>/Y PMID:38566589
- Vax1 (ventral anterior homeobox 1): Vax1<tm1Pgr>/Vax1<tm1Pgr> PMID:28771384
- Dph1 (diphthamide biosynthesis 1): Dph1<tm2Bhr>/Dph1<tm2Bhr> PMID:24895408
- Clcn7 (chloride channel, voltage-sensitive 7): Clcn7<tm4.1Tjj>/Clcn7<tm4.1Tjj> PMID:20430974
- Ift80 (intraflagellar transport 80): Ift80<Gt(AN0245)Wtsi>/Ift80<Gt(AN0245)Wtsi> PMID:21227999
- Gja1 (gap junction protein, alpha 1): Gja1<tm1Kdr>/Gja1<tm1Kdr> PMID:11076975
- Zfhx4 (zinc finger homeodomain 4): Zfhx4<tm1.1Rnis>/Zfhx4<tm1.1Rnis> PMID:34732852
- Ptpn11 (protein tyrosine phosphatase, non-receptor type 11): Ptpn11<tm1Bgn>/Ptpn11<+> PMID:15273746
- Eya1 (EYA transcriptional coactivator and phosphatase 1): Eya1<tm1Rilm>/Eya1<tm1Rilm> PMID:10471511
- Mir92-1 (microRNA 92-1): Mir92-1<tm1.1Sdim>/Mir92-1<tm1.1Sdim> PMID:24979655
- Col2a1 (collagen, type II, alpha 1): Col2a1<tm1Prc>/Col2a1<tm1Prc> PMID:7590256
- Hmga2 (high mobility group AT-hook 2): Hmga2<em1Sson>/Hmga2<em1Sson> PMID:34878116
- Evc2 (EvC ciliary complex subunit 2): Evc2<tm1.1Mis>/Evc2<tm1.1Mis> PMID:26219237
- Hcfc1 (host cell factor C1): Hcfc1<em1Poche>/Y PMID:35013307
- Slc35a3 (solute carrier family 35 (UDP-N-acetylglucosamine (UDP-GlcNAc) transporter), member 3): Slc35a3<em1Tfric>/Slc35a3<em1Tfric> PMID:37053259
- Med31 (mediator complex subunit 31): Med31<l11Jus15>/Med31<l11Jus15> PMID:20347762
- Fgfr1 (fibroblast growth factor receptor 1): Fgfr1<Hspy>/Fgfr1<+> PMID:15630379
- Gpc6 (glypican 6): Gpc6<tm1Lex>/Gpc6<tm1Lex> PMID:28696225
- Dym (dymeclin): Dym<Gt(GTR1.3)1Rul>/Dym<Gt(GTR1.3)1Rul> PMID:18852472
- Trim37 (tripartite motif-containing 37): Trim37<Gt(RRO307)Byg>/Trim37<Gt(RRO307)Byg> PMID:27044324
- Gtf2ird1 (general transcription factor II I repeat domain-containing 1): Gtf2ird1<Gt(XE465)Byg>/Gtf2ird1<+> PMID:19109438
- Fgfrl1 (fibroblast growth factor receptor-like 1): Fgfrl1<tm1True>/Fgfrl1<tm1True> PMID:25126760
- Phex (phosphate regulating endopeptidase homolog, X-linked): Phex<Hyp-2J>/Y PMID:15029877; Phex<Hyp-Duk>/Y PMID:15029877
- sbse: sbse/sbse
